# Osthole

Organism: Homo sapiens
Source: DSigDB
Evidence: PubChem bioassay activity

Targets (4):
- CYP3A4 (cytochrome P450 family 3 subfamily A member 4): Potency 15.8489 uM
- KCNK3 (potassium two pore domain channel subfamily K member 3)
- KCNK9 (potassium two pore domain channel subfamily K member 9)
- PTGER2 (prostaglandin E receptor 2)
